positive regulation of androgen receptor signaling pathway
Homo sapiens, Gene Ontology annotations

Any process that activates or increases the frequency, rate or extent of androgen receptor signaling.

Identifier: GO:0160207
Parent terms: is a positive regulation of intracellular steroid hormone receptor signaling pathway; is a regulation of androgen receptor signaling pathway
Regulates: positively regulates androgen receptor signaling pathway
Aspect: biological process
Evidence codes: IDA direct assay

Genes annotated directly (1):
- TAF1 (TATA-box binding protein associated factor 1): acts upstream of, IDA (part of cellular response to steroid hormone stimulus; has input AR) PMID:20181722
